# regulation of lamellocyte differentiation (GO:0035203)

Organism: Drosophila melanogaster
Source: FlyEnrichr library GO Biological Process GeneRIF Predicted zscore
Set type: genes predicted for the term from their co-expression with genes already linked to it

Genes (9):
Cap-D2, Chro, Dcr-1, Ino80, jumu, nito, Polr2A, Spc105R, trr
